# dilated cardiomyopathy 1D

Organism: Mus musculus
Source: Rat Genome Database disease ontology annotations
Evidence codes: IAGP association of genotype and phenotype; ISO sequence orthology

A dilated cardiomyopathy that has material basis in mutation in the TNNT2 gene on chromosome 1q32.

Genes annotated directly (3):
- Tsc2 (TSC complex subunit 2): ISO from ClinVar PMID:25741868
- Lmna (lamin A): ISO from ClinVar PMID:25741868
- Tnnt2 (troponin T2, cardiac): IAGP from MouseDO; ISO from CTD; ISO from OMIM; 1 more

Identifier: DOID:0110426
Synonyms: CMD1D
Parent terms: is a autosomal dominant disease; is a dilated cardiomyopathy
